Organism: Rattus norvegicus
Source: SMPDB, Enrichment Map gene sets
Note: members projected from human orthologs

Genes (1):
Tyms

Pathway: Fluorouracil Action Pathway
Identifier: SMP0000470
